GO term: protein heterodimerization activity
Species: Gallus gallus
Database: Gene Ontology annotations
Description: Binding to a nonidentical protein to form a heterodimer.
Identifier: GO:0046982
Parent terms: is a protein dimerization activity
Aspect: molecular function
Evidence codes: IDA direct assay; IEA electronic annotation; IPI physical interaction; ISA sequence alignment; ISO sequence orthology; ISS sequence or structural similarity

Genes annotated directly (5):
- FZD4 (frizzled class receptor 4): enables, IEA; ISO PMID:11044615
- HES1 (hes family bHLH transcription factor 1): enables, IDA PMID:11076679
- NRCAM (neuronal cell adhesion molecule): enables, IPI with NRCAM PMID:1512296
- QTRT2 (queuine tRNA-ribosyltransferase accessory subunit 2): enables, IEA; ISS
- TTR (transthyretin): enables, ISA PMID:1833190

Genes annotated directly: enables, IEA (165):
A0A8V0X2J5, A0A8V0XHE3, A0A8V0XW40, A0A8V0Y8Y5, A0A8V0YCN1, A0A8V0YDA5, A0A8V0YF45, A0A8V0YH91, A0A8V0YLZ9, A0A8V0YVZ5, A0A8V0YXK2, A0A8V0Z6Z5, ABCG1, ABCG4, ABCG5, ABCG8, ABTB2, ADD2, ADRA1B, ADRB1, AGTR1, AHR1A, ARNT, ARNT2, ATF2,
ATF4, ATF6B, AURKB, BAK1, BARD1, BCL2, BHLHA9, BHLHE40, BHLHE41, BMP6, BTBD11, C2H8ORF76, CAV1, CAV2, CD247, CENPA, CENPS, CENPT, CENPW, CENPX, CHRAC1, CREB3L3, CYBA, DGKD, DR1,
ERBB2, ERBB3, EXT1, F1P5G5, FBXO7, FMR1, FXR1, FZD9, GABBR2, GPHB5, H2A2BL, H2AC39, H2AFB2, H2AFYMACROH2A1, H2AX, H2AZ1, H2AZ2, H2B-I, H2B-VII, H2BC35, H2BC38, H2BK1, H3-3A, H3-3B, H4C37,
H4C38, HEXA, HIF1A, HIP1, HIP1R, HIST1H2B5L, HLF, HSF1, IKZF3, IL12A, IL12B, IRAK2, ITGA3, ITGB1, JAM3, KCNK12, KCNK13, KCNK16, KCNK17, KCNK3, KCNK5, KCNK7, KCNK9, LOC107050177, MACROH2A2,
MAPK4, MCL1, MEF2A, MEF2C, METTL3, MICU1, MICU2, MICU3, MIGA2, MLXIPL, NEUROD1, NEUROD2, NFYB, NFYC, NOLC1, P02263, P35062, P4HB, PDCD6, PEF1, PHB2, PIK3R1, PIK3R2, POLE3, POLE4,
PPP1R36, PPP2CA, PRMT5, RAN, RCC1, RRAGC, RRAGD, SDCBP, SDCBP2, SIM1, SLC3A1, SLC51A, SLC7A9, SMC3, SNX1, SOS1, SOS2, SUPT3H, SUPT4H1, SUPT5H, SUPT7L, TAF11, TAF12, TAF13, TAF3,
TAF4, TAF4B, TAF7, TAF8, TAF9, TCF3, TFEB, TLR4, UBA2, VAPB, WBSCR22, YWHAE, YWHAH, ZHX2, ZHX3

Genes annotated directly: enables, ISS (10):
PAFAH1B1, TENM1, PAFAH1B2, TPM1, TENM2, TPM2, TCF4, TCF12, CHUK, PPP2CB
